Compound: CYCLOPENTANONE
Species: Homo sapiens
Database: DSigDB
Evidence: PubChem bioassay activity

Targets (1):
- AHR (aryl hydrocarbon receptor)
